Disease: Hypercalcitoninaemia
Species: Homo sapiens
Database: DisGeNET, all sources
UMLS: C3267007
Class: Disease or Syndrome

Score below 0.1, mostly text-mined (7):
ASAH1, CALCA, PTH, RET, SDHD, SOX3, PHPT1
